Organism: Mus musculus
Source: miEAA, miRTarBase mature

microRNAs (6):
- mmu-miR-1b-5p
- mmu-miR-329-3p
- mmu-miR-343
- mmu-miR-3473c
- mmu-miR-362-3p
- mmu-miR-466i-3p

microRNA set: St6galnac1
